# Abnormal coronary artery course

Organism: Homo sapiens
Source: Human Phenotype Ontology gene annotations

An abnormal path of a coronary artery.

Genes with this phenotype in their diseases (1):
- TKT (transketolase): Transketolase deficiency (ORPHA:488618, occasional)

Further genes annotated to more specific terms (4):
SGSM3 ANAPC7 PPFIBP1 EHMT1

Identifier: HP:0011686
Parent terms: is a Abnormal coronary artery morphology
Child terms with annotated genes: Coronary artery fistula (4)
